Relations of Homo sapiens HOXA2 in curated interaction databases, through Pathway Commons

HOXA2 interacts with ATF7IP (IntAct) [PMID 35016035]; DMPK (IntAct/BioGRID) [PMID 24722188]; GPX1 (IntAct) [PMID 35016035]; H2AZ2 (IntAct) [PMID 35016035]; H2BC3 (IntAct) [PMID 35016035]; LARP1 (IntAct) [PMID 35016035]; MEIS1 (HPRD) [PMID 15617687]; NDE1 (IntAct/BioGRID) [PMID 24722188]; PARP1 (IntAct) [PMID 35016035]; PPP1CB (BioGRID) [PMID 31323436]; PRSS2 (IntAct) [PMID 35016035]; RCHY1 (BioGRID) [PMID 26496426]; RECQL (IntAct) [PMID 35016035]; SYNJ1 (IntAct) [PMID 35016035]; UBAC1 (BioGRID) [PMID 31323436]; ZNF518A (IntAct) [PMID 35016035]; ZNF518B (IntAct) [PMID 35016035].